Set: HS940T
Species: Homo sapiens
Database: Harmonizome dataset CCLE Cell Line Gene CNV Profiles
Description: disease: malignant melanoma (Cell Line Ontology, CLO_0004245)
Set type: cell line
Association: gene-cell line associations by copy number variation of gene across cell lines
Measurement: copy number variation by microarray

High copy number (5):
DHX33, SPANXA2-OT1, PRR14, CNTNAP5, FRY

Low copy number (3):
- MS4A14 (membrane spanning 4-domains A14)
- CALCRL (calcitonin receptor like receptor)
- MYH8 (myosin heavy chain 8)
